Compound: vitamin B1
Species: Homo sapiens
Database: DSigDB
Evidence: PubChem bioassay activity

Targets (1):
- NFE2L2 (NFE2 like bZIP transcription factor 2): Potency 14.581 uM
